# oocytes small WBPhenotype:0001945

Organism: Caenorhabditis elegans
Source: WormEnrichr library RNAi Phenotypes WormBase 2018
Set type: genes associated with a phenotype

Genes (126):
- abcf-1 (ABC transporter domain-containing protein)
- ani-2 (Anillin-like protein 2)
- arp-11 (Actin-related protein 10)
- atln-1 (GB1/RHD3-type G domain-containing protein)
- byn-1 (Cell adhesion protein byn-1)
- C37C3.2 (Eukaryotic translation initiation factor 5)
- cap-1 (F-actin-capping protein subunit alpha)
- cars-1 (Cysteine--tRNA ligase, cytoplasmic)
- ccf-1 (CCR4-NOT transcription complex subunit 7)
- ccm-3 (Programmed cell death protein 10 homolog)
- cct-1 (T-complex protein 1 subunit alpha)
- cct-2 (T-complex protein 1 subunit beta)
- cct-4 (T-complex protein 1 subunit delta)
- cct-5 (T-complex protein 1 subunit epsilon)
- cct-6 (T-complex protein 1 subunit zeta)
- cct-7 (T-complex protein 1 subunit eta)
- cct-8 (CCT-theta;T-complex protein 1 subunit theta)
- cdk-1 (Cyclin-dependent kinase 1)
- chp-1 (Cysteine and histidine-rich domain-containing protein 1)
- clec-207 (C-type lectin domain-containing protein)
- clec-208 (C-type lectin domain-containing protein)
- copb-1 (Coatomer subunit beta)
- copb-2 (putative coatomer subunit beta')
- copg-1 (Coatomer subunit gamma;putative coatomer subunit gamma)
- cpb-1 (Cytoplasmic polyadenylation element-binding protein 1)
- dvc-1 (DNA-dependent metalloprotease dvc-1)
- E03H4.8 (COPA/B second beta-propeller domain-containing protein)
- eef-2 (Elongation factor 2)
- eftu-2 (Tr-type G domain-containing protein)
- egl-45 (Eukaryotic translation initiation factor 3 subunit A)
- eif-1 (SUI1 domain-containing protein)
- eif-2gamma (protein-synthesizing GTPase)
- eif-3.B (Eukaryotic translation initiation factor 3 subunit B)
- eif-3.D (Eukaryotic translation initiation factor 3 subunit D)
- eif-3.E (Eukaryotic translation initiation factor 3 subunit E)
- erfa-3 (GTP-eEF1A C-terminal domain-containing protein;Tr-type G domain-containing protein)
- F38A1.8 (SRP54-type proteins GTP-binding domain-containing protein)
- F45G2.8 (Mitochondrial import inner membrane translocase subunit tim-16)
- fars-1 (phenylalanine--tRNA ligase)
- gck-1 (Germinal center kinase 1;non-specific serine/threonine protein kinase)
- gld-2 (Poly(A) RNA polymerase gld-2;polynucleotide adenylyltransferase)
- glp-4 (Valine--tRNA ligase)
- ifet-1 (Translational repressor ifet-1)
- iff-1 (Eukaryotic translation initiation factor 5A;Eukaryotic translation initiation factor 5A-1;Translation elongation factor IF5A C-terminal domain-containing protein)
- ima-3 (Importin subunit alpha-3)
- imb-3 (Importin N-terminal domain-containing protein)
- ints-4 (Integrator complex subunit 4/Protein SIEL C-terminal Ig-like domain-containing protein)
- kin-19 (Casein kinase I isoform alpha)
- lars-1 (Leucine--tRNA ligase)
- lin-41 (Protein lin-41)
- lpd-2 (LiPid Depleted)
- mog-5 (putative pre-mRNA-splicing factor ATP-dependent RNA helicase mog-5)
- mog-7 (GCF C-terminal domain-containing protein)
- mrpl-47 (Large ribosomal subunit protein uL29m)
- nars-1 (Asparagine--tRNA ligase, cytoplasmic)
- nkb-1 (Sodium/potassium-transporting ATPase subunit beta-1)
- noca-1 (Non-centrosomal microtubule array protein 1)
- npp-10 (Nuclear pore complex protein Nup98)
- npp-7 (RanBP2-type domain-containing protein)
- nud-1 (Nuclear migration protein nudC)
- oops-1 (OOcyte Partner of Spe-11 (oops-1))
- paa-1 (putative serine/threonine-protein phosphatase PP2A regulatory subunit)
- pab-1 (Polyadenylate-binding protein)
- pars-1 (proline--tRNA ligase)
- pas-4 (Proteasome subunit alpha type-7)
- pas-5 (Proteasome subunit alpha type-5)
- pbs-2 (Proteasome subunit beta)
- perm-1 (Epimerase domain-containing protein)
- pigb-1 (Mannosyltransferase)
- plrg-1 (Pleiotropic regulator 1)
- pod-1 (Coronin-7)
- prp-19 (Pre-mRNA-processing factor 19)
- prp-8 (Pre-mRNA-splicing factor 8 homolog)
- puf-5 (Pumilio domain-containing protein 5)
- puf-6 (Pumilio domain-containing protein 6)
- puf-7 (Pumilio domain-containing protein 7)
- R186.3 (ADP-ribosylation factor-related protein 1)
- R186.8 (39S ribosomal protein L33, mitochondrial)
- rab-11.1 (Ras-related protein rab-11.1)
- rab-11.2 (Ras-related protein Rab-25)
- ran-1 (GTP-binding nuclear protein ran-1)
- rpc-2 (DNA-directed RNA polymerase subunit beta)
- rpl-19 (Large ribosomal subunit protein eL19)
- rpl-4 (Large ribosomal subunit protein uL4)
- rplp-0 (Large ribosomal subunit protein uL10)
- rpn-7 (26S proteasome non-ATPase regulatory subunit 6)
- rps-11 (Small ribosomal subunit protein uS17)
- rps-12 (Small ribosomal subunit protein eS12)
- rps-13 (Small ribosomal subunit protein uS15)
- rps-14 (Small ribosomal subunit protein uS11)
- rps-16 (Small ribosomal subunit protein uS9)
- rps-17 (Small ribosomal subunit protein eS17)
- rps-18 (Small ribosomal subunit protein uS13)
- rps-2 (Small ribosomal subunit protein uS5)
- rps-21 (Small ribosomal subunit protein eS21)
- rps-24 (Small ribosomal subunit protein eS24)
- rps-28 (Small ribosomal subunit protein eS28)
- rps-29 (Small ribosomal subunit protein uS14)
- rps-3 (Small ribosomal subunit protein uS3)
- rps-6 (Small ribosomal subunit protein eS6)
- rpsa-1 (Small ribosomal subunit protein uS2)
- rpt-1 (26S proteasome regulatory subunit 7)
- rpt-3 (putative 26S proteasome regulatory subunit 6B)
- rpt-4 (putative 26S proteasome regulatory subunit 10B)
- sec-23 (Protein transport protein SEC23)
- sec-24.1 (Protein transport protein Sec24C)
- sftb-1 (Splicing factor 3B subunit 1 domain-containing protein)
- skp-1 (mammalian SKIP (Ski interacting protein) homolog)
- snap-29 (Soluble NSF attachment protein 29)
- snr-1 (Small nuclear ribonucleoprotein Sm D3)
- snr-2 (putative small nuclear ribonucleoprotein-associated protein B)
- snr-6 (putative small nuclear ribonucleoprotein E)
- srpa-68 (Signal recognition particle subunit SRP68)
- syf-3 (Pre-mRNA-splicing factor Syf1/CRNKL1-like C-terminal HAT-repeats domain-containing protein)
- T01C3.11 (Spore coat protein;uncharacterized protein)
- T07A9.14 (Small ribosomal subunit protein eS24)
- T26G10.1 (Putative ATP-dependent RNA helicase T26G10.1)
- tads-1 (Replication termination factor 2)
- tba-1 (Tubulin alpha chain)
- tba-2 (Tubulin alpha-2 chain)
- tba-4 (Tubulin alpha chain)
- tbg-1 (Tubulin gamma chain)
- teg-4 (Splicing factor 3B subunit 3)
- tkr-3 (G-protein coupled receptors family 1 profile domain-containing protein)
- uaf-2 (RNA-binding protein;Splicing factor U2AF 35 kDa subunit)
- Y57E12AL.6 (uncharacterized protein)
